Organism: Homo sapiens
Source: Enrichr library Enrichr Users Contributed Lists 2020
Set type: gene lists contributed by users
Resource: https://maayanlab.cloud/Enrichr

Genes (43):
- CXCL5 (C-X-C motif chemokine ligand 5)
- KCNMB4 (potassium calcium-activated channel subfamily M regulatory beta subunit 4)
- P2RY2 (purinergic receptor P2Y2)
- CXCL2 (C-X-C motif chemokine ligand 2)
- UCP3 (uncoupling protein 3)
- CXCL3 (C-X-C motif chemokine ligand 3)
- TGM2 (transglutaminase 2)
- MAP7D2 (MAP7 domain containing 2)
- INHBA (inhibin subunit beta A)
- PGAM2 (phosphoglycerate mutase 2)
- SULF2 (sulfatase 2)
- GPRASP2 (G protein-coupled receptor associated sorting protein 2)
- CCL2 (C-C motif chemokine ligand 2)
- BDKRB1 (bradykinin receptor B1)
- CCND2 (cyclin D2)
- SLC7A7 (solute carrier family 7 member 7)
- TSIX (TSIX transcript, XIST antisense RNA)
- COL5A3 (collagen type V alpha 3 chain)
- CHI3L1 (chitinase 3 like 1)
- GCH1 (GTP cyclohydrolase 1)
- TACSTD2 (tumor associated calcium signal transducer 2)
- ENPEP (glutamyl aminopeptidase)
- TNFAIP6 (TNF alpha induced protein 6)
- PDCD1LG2 (programmed cell death 1 ligand 2)
- PITX1 (paired like homeodomain 1)
- CXCL1 (C-X-C motif chemokine ligand 1)
- OLFM2 (olfactomedin 2)
- ST8SIA2 (ST8 alpha-N-acetyl-neuraminide alpha-2,8-sialyltransferase 2)
- PAPPA (pappalysin 1)
- PLCXD3 (phosphatidylinositol specific phospholipase C X domain containing 3)
- LIF (LIF interleukin 6 family cytokine)
- KISS1 (KiSS-1 metastasis suppressor)
- CXCL6 (C-X-C motif chemokine ligand 6)
- IL6 (interleukin 6)
- SLC28A3 (solute carrier family 28 member 3)
- ROBO4 (roundabout guidance receptor 4)
- CD226 (CD226 molecule)
- ARMCX5-GPRASP2 (ARMCX5-GPRASP2 readthrough)
- AGT (angiotensinogen)
- C3 (complement C3)
- DGAT2 (diacylglycerol O-acyltransferase 2)
- IL33 (interleukin 33)
- ICAM1 (intercellular adhesion molecule 1)

Gene list: overlapping genes from CSL KD and ATF3 OE
